Organism: Homo sapiens
Source: Human Phenotype Ontology gene annotations

Genes with this phenotype in their diseases (1):
- FGF3 (fibroblast growth factor 3): Otodental syndrome (ORPHA:2791, frequent)

Genes in whose patients this phenotype was looked for and not seen (1):
- PDGFRB : ocular pterygium-digital keloid dysplasia syndrome (OMIM:621091, 0/3)

Further genes annotated to more specific terms (154):
ABL1, ACD, ADAMTS10, ALX1, ALX3, AMOTL1, AP2M1, ARHGAP29, ARHGEF38, ARSL, ATP6V1E1, B3GLCT, BGN, BMP2, BMP4, CBFB, CDC45, CDC6, CDH1, CDH11, CDT1, CHSY1, COBLL1, COL11A1, COL2A1,
COL5A1, COLEC11, CREBBP, CTC1, CTSK, DCHS1, DKC1, DLG1, DLK1, DLX4, DONSON, EDA, EDNRA, EFEMP2, EFTUD2, EP300, ESCO2, FAT4, FBN1, FGD1, FGFR1, FGFR2, FGFR3, FHL1, FLNB,
FOXC1, FOXP2, GJA1, GLI2, GMNN, GORAB, GPC4, GRHL3, HBB, HRAS, IFIH1, IL11RA, IRF6, KCNJ2, KCNJ5, KDM5C, KIFBP, LBR, LTBP3, MAFB, MDGA2, MED12, MEG3, MMP2, MSX1,
NECTIN1, NEK1, NFIX, NHP2, NOP10, NPM1, NRAS, ORC1, ORC4, ORC6, PARN, PAX3, PDE4D, PDGFRA, PDGFRB, PEX19, PIK3CA, PITX2, POLR1A, POLR1B, POLR1C, POLR1D, PORCN, PQBP1, PRKACA,
PRKAR1A, PTCH1, PTEN, PYCR2, RAB23, RAB3GAP2, RECQL, RIC1, RIPK4, RPS6KA3, RTEL1, RTL1, RUNX2, SCARF2, SEC23A, SF3B2, SF3B4, SIN3A, SIX3, SKI, SLC12A6, SLC25A24, SMAD4, SMCHD1, SMOC1,
SOBP, SON, SOX5, SRCAP, STAMBP, TCOF1, TERC, TERT, TGIF1, TINF2, TMCO1, TP63, TRIM33, TRMT1, TUBGCP2, TWIST1, TWIST2, TYMS, UBB, UBE3A, UPF3B, USB1, VPS13B, WDR26, WRAP53,
ZBTB11, ZBTB20, ZDHHC9, ZNF668

Phenotype: Abnormal maxilla morphology
An abnormality of the Maxilla (upper jaw bone).
Identifier: HP:0000326
Synonyms: Abnormality of the maxilla; Abnormality of the upper jaw bone; Abnormality of the upper jaw bones
Parent terms: is a Abnormal jaw morphology
Child terms with annotated genes: Hypoplasia of the maxilla (130); Narrow maxilla (2); Aplasia of the maxilla (1); Abnormality of the premaxilla (13); Hyperplasia of the maxilla (12)
